BX-795
Homo sapiens, Harmonizome dataset DGIdb Drug Targets 2026

Link: https://dgidb.org/results?searchType=drug&searchTerms=BX-795
Set type: drug
Association: protein-drug associations by data aggregation and curation
Measurement: association by data aggregation

Genes (9):
IKBKE, TBK1, PDPK1, CHEK1, GSK3B, AURKB, CDK2, KDR, YES1
